Shu complex
Dictyostelium discoideum, Gene Ontology annotations

A protein complex involved in error-free DNA post-replication repair (PRR). In Saccharomyces cerevisiae the complex contains Csm2p, Psy3p, Shu1p, and Shu2p.

Identifier: GO:0097196
Parent terms: is a protein-containing complex
Aspect: cellular component
Evidence codes: IBA biological aspect of ancestor

Genes annotated directly (2):
- DDB_G0268092 (hypothetical protein): part of, IBA
- DDB_G0287071 (hypothetical protein): part of, IBA
